Organism: Rattus norvegicus
Source: Rat Genome Database Pathway Ontology annotations
Evidence codes: ISO sequence orthology; TAS traceable author statement

Genes annotated directly (8):
- Cyp11a1 (cytochrome P450, family 11, subfamily a, polypeptide 1): ISO PMID:17926129
- Cyp11b2 (cytochrome P450, family 11, subfamily b, polypeptide 2): TAS PMID:15583024
- Por (cytochrome p450 oxidoreductase): ISO PMID:17926129
- Cyp21a1 (cytochrome P450, family 21, subfamily a, polypeptide 1): ISO PMID:15583024
- Fdxr (ferredoxin reductase): ISO PMID:18821018
- Star (steroidogenic acute regulatory protein): ISO PMID:18821018
- Cyp11b1 (cytochrome P450, family 11, subfamily b, polypeptide 1): ISO PMID:15583024
- Fdx1 (ferredoxin 1): ISO PMID:18821018

Pathway: aldosterone biosynthetic pathway
Those metabolic reactions involved in the synthesis of aldosterone, a C21 mineralocorticoid produced in the outer zone, the zona glomerulosa, of the adrenal cortex from cholesterol as the precursor. It plays important roles in the regulation of water and salt balance.
Identifier: PW:0000773
Parent terms: is a mineralocorticoid biosynthetic pathway
